# triacylglycerol degradation

Organism: Saccharomyces cerevisiae
Source: YeastCyc, ConsensusPathDB

Genes (8):
- ATG15 (triglyceride lipase ATG15)
- MGL2 (putative carboxylic ester hydrolase)
- TGL1 (sterol esterase)
- TGL2 (triglyceride lipase)
- TGL3 (bifunctional triglyceride lipase/lysophosphatidylethanolamine acyltransferase)
- TGL4 (triacylglycerol lipase)
- TGL5 (triacylglycerol lipase)
- YJU3 (acylglycerol lipase)
